Organism: Homo sapiens
Source: ChEA3, ARCHS4 co-expression library
Content: the 300 genes whose expression follows the factor's most closely across public RNA-seq samples

Co-expressed genes (300):
CACNA1E, POLD3, ALDH7A1P2, MCPH1, TSPY14P, DNPEP, ADAM29, OR5M6P, CBX5, PDE9A, OR10D3, FNBP1L, DPYSL2, CACHD1, MARCHF6, CXADR, ASPA, ARF1P3, LYAR, LAMTOR3, GOLGA8H, STMN1, ZNF733P, SRSF6, MAFIP,
ZNF286A, DNM1L, TP53BP1, SRP9, SOCS4, HACD3, ASXL3, WNK3, FBXO38, MORF4L1, PTBP2, CEP95, HLTF, MSH2, ENAH, FCHO1, NREP, ZNF252P, RO60, QSER1, VIPR2, TIA1, SOX11, RAD54B, ZNF91,
NOL4, FUBP1, HDAC2, ZNF93, PPIP5K2, ZNF146, ADD2, CD24, SLCO5A1, TUBA1A, ZNF382, SRSF3, MARCKS, STAG1, SUPT16H, PAFAH1B2, LRRC40, ICE2, CPSF3, SMC3, MPHOSPH9, ZNF518A, EPHA3, ZNF460, PFN2,
GDAP1, NMNAT1P4, CCDC14, SOX4, DUX4L45, ZNF195, BRI3, TMEM33, ARL14EP, KDM5B, FAM117B, OAZ1, PAPOLA, NFIA, NBEA, HELLS, ZBTB37, CSE1L, ETNK1, ACVR2A, ZNF189, ATAD1, MLLT11, PHC1, PPP6R3,
OBP2A, PDCL3P7, GDI2, FAR2P2, ELOVL6, SKA2, LRP6, ATP6V0C, ZNF43, UBN2, CSNK1A1, CDC42BPA, TMEM209, ZKSCAN1, RBM4B, ZNF254, CFAP97, TUBB, THRAP3, SH3RF1, RBBP4, AASDHPPT, PTGFRN, WDHD1, TTC3,
LCOR, ADNP, OR7D4, BAZ2B, BTF3L4, GSTA4, WSB1, SHQ1, LIN7C, ZNF292, TUB, CDC7, ZFP90, ARPC1B, MGA, ZNF207, CCND2, SMARCAD1, TBL1XR1, ESD, SLF2, NUP160, MRPL42, ZNF502, ZBTB41,
EIF2B2, MTF2, HNRNPA1, UBA6, SUGT1, GPX1, PFN1, NUP155, CAND1, EMP3, TLK1, BRWD1, SERF2, POGZ, CEP97, LDHB, PAICS, RALGPS1, PPP1R9A, PPP1CB, G3BP1, ZNF451, AKAP9, TASOR, SH3BGRL3,
CSTF1, BARD1, IDH1, NFIB, ZNF708, N4BP2, NUDT11, NUDT21, ZYX, SKIC3, LARS1, MSH6, CPSF6, MAP1B, PDS5B, ACVR2B, UBE2W, SKIL, USP31, SF3B1, ZNF84, FOXG1, PHF6, HSP90AB1, TULP4,
ARRDC3, NAE1, LIG3, CAPZB, ZNF141, VMA21, RAB5C, SLC66A2, KLHL9, TSPYL1, TAGLN2, NSD1, ZNF649, CKAP5, OR52E2, SPIN1, XRCC5, NUCB1, KLHL7, CYB5R3, ESRP1, ZNF518B, CCNJ, SET, ATOSA,
ZNF594, UBR5, GPBP1, CLASP1, WBP2, RRAS, SDF4, SUV39H2, TMEM167A, IARS1, CCSAP, GSTO1, OR4H6P, PGAP1, SBNO1, UNC93B5, TSPO, MAP2, MYEF2, ZNF737, SHPRH, PRR14L, CD81, SLC9A7P1, GEMIN2,
CACUL1, RIF1, KIDINS220, CYBA, EIF4B, IFT81, SINHCAF, TRIP11, ZNF532, TSC1, ZDHHC2, SRSF10, NLGN4X, DHX15, RBFOX2, CBR4, MAGI2, DCP2, CRMP1, TMEM135, CSDE1, MVP, POLR2J2, SSMEM1, BEND3,
SCAI, ZNF37BP, ZDHHC17, ALG10B, BCLAF1, CNOT7, TET1, FER, MRPL50, TMPO, ZIC2, RHOC, DZIP3, MAP2K2, U2SURP, LASP1NB, ZNF322P1, HSDL1, KLHL23, WDR1, DNA2, VEZT, PIK3R3, BAG4, CEP170

Transcription factor: ZFP62 (ZFP62 zinc finger protein)
